Compound: PERPHENAZINE
Species: Homo sapiens
Database: DGIdb

Targets (25):
- ATXN2 (ataxin 2): DTC
- CBX1 (chromobox 1): DTC
- CDH13 (cadherin 13): PharmGKB
- CYP1A2 (cytochrome P450 family 1 subfamily A member 2): DTC
- CYP2D6 (cytochrome P450 family 2 subfamily D member 6 (gene/pseudogene)): DTC, FDA, PharmGKB
- DRD1 (dopamine receptor D1): DTC, TEND, TdgClinicalTrial
- DRD2 (dopamine receptor D2): inhibitor; ChEMBL, GuideToPharmacology, TEND, TTD, TdgClinicalTrial
- GMNN (geminin DNA replication inhibitor): DTC
- HRH1 (histamine receptor H1): inhibitor; GuideToPharmacology
- HTR2A (5-hydroxytryptamine receptor 2A): inhibitor; GuideToPharmacology
- HTR2C (5-hydroxytryptamine receptor 2C): inhibitor; GuideToPharmacology
- HTR6 (5-hydroxytryptamine receptor 6): inhibitor; GuideToPharmacology
- HTR7 (5-hydroxytryptamine receptor 7): inhibitor; GuideToPharmacology
- KCNH2 (potassium voltage-gated channel subfamily H member 2): DTC
- MAML3 (mastermind like transcriptional coactivator 3): PharmGKB
- MCPH1 (microcephalin 1): PharmGKB
- MPHOSPH8 (M-phase phosphoprotein 8): DTC
- MTOR (mechanistic target of rapamycin kinase): DTC
- PRKCE (protein kinase C epsilon): PharmGKB
- RAD52 (RAD52 DNA repair protein): DTC
- RGS4 (regulator of G protein signaling 4): PharmGKB
- SKOR2 (SKI family transcriptional corepressor 2): PharmGKB
- THPO (thrombopoietin): DTC
- TP53 (tumor protein p53): DTC
- UBE2N (ubiquitin conjugating enzyme E2 N): DTC
